Organism: Homo sapiens
Source: Rat Genome Database disease ontology annotations
Evidence codes: EXP inferred from experiment; IAGP association of genotype and phenotype; ISS sequence or structural similarity

Genes annotated directly (7):
- CHAF1A (chromatin assembly factor 1 subunit A): IAGP from ClinVar; IAGP from ClinVar PMID:25741868
- FOXI3 (forkhead box I3): IAGP from ClinVar; IAGP from ClinVar PMID:28492532; ISS from MouseDO
- FRK (fyn related Src family tyrosine kinase): IAGP from ClinVar
- PAX1 (paired box 1): IAGP from ClinVar
- SF3B2 (splicing factor 3b subunit 2): EXP from CTD; IAGP from ClinVar; IAGP from OMIM; 1 more
- ZIC3 (Zic family zinc finger 3): ISS from MouseDO
- ZYG11B (zyg-11 family member B, cell cycle regulator): IAGP from ClinVar PMID:25741868

Disease: Goldenhar syndrome
A syndrome that is characterized by incomplete development of the ear, nose, soft palate, lip, and mandible. It is associated with anomalous development of the first branchial arch and second branchial arch.
Identifier: DOID:2907
Synonyms: CFM1; Craniofacial Microsomia; craniofacial microsomia 1; craniofacial microsomias; Facioauriculovertebral Dysplasia; facioauriculovertebral dysplasias
Parent terms: is a syndrome; is a Mandibulofacial Dysostosis
